Toll-Like Receptor Pathway 1
Homo sapiens, PathWhiz, Enrichment Map gene sets

Identifier: PW064909

Genes (33):
- CD14 (CD14 molecule)
- TLR3 (toll like receptor 3)
- MAP2K3 (mitogen-activated protein kinase kinase 3)
- MAPK14 (mitogen-activated protein kinase 14)
- MAPK8 (mitogen-activated protein kinase 8)
- ELK1 (ETS transcription factor ELK1)
- TAB1 (TGF-beta activated kinase 1 (MAP3K7) binding protein 1)
- MYD88 (MYD88 innate immune signal transduction adaptor)
- MAP2K4 (mitogen-activated protein kinase kinase 4)
- TLR4 (toll like receptor 4)
- MAP3K7 (mitogen-activated protein kinase kinase kinase 7)
- MAP3K1 (mitogen-activated protein kinase kinase kinase 1)
- CHUK (component of inhibitor of nuclear factor kappa B kinase complex)
- TOLLIP (toll interacting protein)
- NFKBIA (NFKB inhibitor alpha)
- FOS (Fos proto-oncogene, AP-1 transcription factor subunit)
- NFKB1 (nuclear factor kappa B subunit 1)
- TLR2 (toll like receptor 2)
- TLR9 (toll like receptor 9)
- TRAF6 (TNF receptor associated factor 6)
- TIRAP (TIR domain containing adaptor protein)
- LY96 (lymphocyte antigen 96)
- EIF2AK2 (eukaryotic translation initiation factor 2 alpha kinase 2)
- RELA (RELA proto-oncogene, NF-kB subunit)
- JUN (Jun proto-oncogene, AP-1 transcription factor subunit)
- PPARA (peroxisome proliferator activated receptor alpha)
- IKBKG (inhibitor of nuclear factor kappa B kinase regulatory subunit gamma)
- MAP2K6 (mitogen-activated protein kinase kinase 6)
- TLR7 (toll like receptor 7)
- IRAK1 (interleukin 1 receptor associated kinase 1)
- TAB2 (TGF-beta activated kinase 1 (MAP3K7) binding protein 2)
- IKBKB (inhibitor of nuclear factor kappa B kinase subunit beta)
- ECSIT (ECSIT signaling integrator)
